# protein-containing complex assembly

Organism: Mus musculus
Source: Gene Ontology annotations
Aspect: biological process
Further genes annotated only to more specific terms: 2242
Evidence codes: IDA direct assay; IEA electronic annotation; IGI genetic interaction; IMP mutant phenotype; ISO sequence orthology; ISS sequence or structural similarity; NAS non-traceable author statement

The aggregation, arrangement and bonding together of a set of macromolecules to form a protein-containing complex.

Genes annotated directly (53):
- Aimp2 (aminoacyl tRNA synthetase complex-interacting multifunctional protein 2): involved in, IMP PMID:12060739
- Ap3b1 (adaptor-related protein complex 3, beta 1 subunit): acts upstream of or within, IMP PMID:15537701 | involved in, IEA
- Ap3b2 (adaptor-related protein complex 3, beta 2 subunit): acts upstream of or within, IMP PMID:15537701 | involved in, IEA
- Atpaf1 (ATP synthase mitochondrial F1 complex assembly factor 1): involved in, IEA
- Bid (BH3 interacting domain death agonist): involved in, IDA (has output BAK complex) PMID:10950869
- Capn3 (calpain 3): involved in, IMP PMID:18676612
- Capstert (catsper channel auxiliary subunit tau): acts upstream of or within, IMP PMID:34919125
- Cd3d (CD3 antigen, delta polypeptide): involved in, NAS PMID:9135151
- Cd74 (CD74 antigen (invariant polypeptide of major histocompatibility complex, class II antigen-associated)): acts upstream of or within, IDA PMID:7985028
- Cfap70 (cilia and flagella associated protein 70): acts upstream of or within, IMP PMID:37352829
- Clgn (calmegin): acts upstream of or within, IMP PMID:11784061
- Cmtm4 (CKLF-like MARVEL transmembrane domain containing 4): acts upstream of or within, IMP PMID:36271145
- Cntln (centlein, centrosomal protein): acts upstream of or within, IMP PMID:34389728
- Cp (ceruloplasmin): acts upstream of or within, IMP (occurs in liver) PMID:36261001
- Dcaf5 (DDB1 and CUL4 associated factor 5): acts upstream of or within, IGI with Smarcb1 PMID:38538798; IMP PMID:38538798
- Dlg5 (discs large MAGUK scaffold protein 5): acts upstream of or within, IMP (occurs in fibroblast; has output catenin complex) PMID:17765678; IMP (occurs in ependymal cell; has output catenin complex) PMID:17765678
- Dmd (dystrophin, muscular dystrophy): involved in, IMP (occurs in skeletal muscle tissue) PMID:19198614; IMP (occurs in cardiac muscle cell) PMID:20080623
- Dmtn (dematin actin binding protein): involved in, IDA PMID:12011427; IEA; ISO
- Drc1 (dynein regulatory complex subunit 1): acts upstream of or within, IMP PMID:34169321 | involved in, IEA
- Ext1 (exostosin glycosyltransferase 1): acts upstream of or within, IMP (part of glandular epithelial cell differentiation; part of fibroblast growth factor receptor signaling pathway; part of stomach development) PMID:29700203
- Frey1 (Frey regulator of sperm-oocyte fusion 1): involved in, IDA (part of fusion of sperm to egg plasma membrane involved in single fertilization) PMID:35960805
- Ggn (gametogenetin): involved in, NAS PMID:12574169
- Gmnn (geminin): involved in, IDA PMID:16924111
- H2-DMa (histocompatibility 2, class II, locus DMa): acts upstream of or within, IDA PMID:7985028
- Hes1 (hes family bHLH transcription factor 1): involved in, IDA PMID:15156153
- Hes5 (hes family bHLH transcription factor 5): involved in, IDA PMID:15156153
- Igsf3 (immunoglobulin superfamily, member 3): acts upstream of or within, IMP (occurs in granule cell) PMID:27328461
- Igtp (interferon gamma induced GTPase): acts upstream of or within, ISO | involved in, ISO
- Irgm1 (immunity-related GTPase family M member 1): acts upstream of or within, ISO | involved in, ISO
- Irgm2 (immunity-related GTPase family M member 2): acts upstream of or within, ISO | involved in, ISO
- Kcnq3 (potassium voltage-gated channel, subfamily Q, member 3): acts upstream of or within, IMP PMID:24333508
- Large1 (LARGE xylosyl- and glucuronyltransferase 1): acts upstream of or within, IMP PMID:15389724; IMP PMID:19346129
- Mbd2 (methyl-CpG binding domain protein 2): acts upstream of or within, IMP PMID:11274056
- Megf8 (multiple EGF-like-domains 8): acts upstream of or within, IDA PMID:32966817; IMP PMID:32966817
- Mgrn1 (mahogunin, ring finger 1): acts upstream of or within, IDA PMID:32966817; IMP PMID:32966817
- Nckap1l (NCK associated protein 1 like): involved in, IMP PMID:19015308
- Nlrp5 (NLR family, pyrin domain containing 5): acts upstream of or within, IMP PMID:18804437
- Nupr1 (nuclear protein transcription regulator 1): acts upstream of or within, IMP PMID:19723804
- Ooep (oocyte expressed protein): acts upstream of or within, IMP PMID:18804437
- Pde4dip (phosphodiesterase 4D interacting protein (myomegalin)): involved in, ISO; ISS PMID:11134006
- Pmfbp1 (polyamine modulated factor 1 binding protein 1): acts upstream of or within, IMP PMID:34389728
- Prkaa1 (protein kinase, AMP-activated, alpha 1 catalytic subunit): acts upstream of or within, ISO
- Ric3 (RIC3 acetylcholine receptor chaperone): acts upstream of or within, IDA PMID:19812337
- Shank1 (SH3 and multiple ankyrin repeat domains 1): involved in, ISS; ISO; IEA
- Smarcb1 (SWI/SNF related BAF chromatin remodeling complex subunit B1): acts upstream of or within, IGI with Dcaf5 PMID:38538798
- Spmip6 (sperm microtubule inner protein 6): acts upstream of or within, IDA PMID:18163442
- Sptbn4 (spectrin beta, non-erythrocytic 4): acts upstream of or within, IMP PMID:20962009
- Ssbp3 (single-stranded DNA binding protein 3): involved in, IMP PMID:15857913
- Sun5 (Sad1 and UNC84 domain containing 5): acts upstream of or within, IMP PMID:34389728
- Taf10 (TATA-box binding protein associated factor 10): acts upstream of or within, IMP PMID:18722179
- Traf2 (TNF receptor-associated factor 2): involved in, IDA PMID:20614026
- Ulk1 (unc-51 like kinase 1): acts upstream of or within, ISO
- Usp25 (ubiquitin specific peptidase 25): involved in, IDA PMID:23042150; IMP PMID:23042150

Genes annotated directly: involved in, ISO (36):
- Abcg2 (ATP binding cassette subfamily G member 2 (Junior blood group))
- Adgrl4 (adhesion G protein-coupled receptor L4)
- Ahsg (alpha-2-HS-glycoprotein)
- Ap2m1 (adaptor-related protein complex 2, mu 1 subunit)
- Apcs (amyloid P component, serum)
- Cd247 (CD247 antigen)
- Dlgap3 (DLG associated protein 3)
- Epb41 (erythrocyte membrane protein band 4.1)
- Fga (fibrinogen alpha chain)
- Fgg (fibrinogen gamma chain)
- Gch1 (GTP cyclohydrolase 1)
- Gchfr (GTP cyclohydrolase I feedback regulator)
- Grin1 (glutamate receptor, ionotropic, NMDA1 (zeta 1))
- Hacd1 (3-hydroxyacyl-CoA dehydratase 1)
- Llgl1 (LLGL1 scribble cell polarity complex component)
- Mapk3 (mitogen-activated protein kinase 3)
- Mat1a (methionine adenosyltransferase 1A)
- Max (Max protein)
- Mgp (matrix Gla protein)
- Myo5a (myosin VA)
- Otx2 (orthodenticle homeobox 2)
- Pde4d (phosphodiesterase 4D, cAMP specific)
- Rims1 (regulating synaptic membrane exocytosis 1)
- Sds (serine dehydratase)
- Slc24a2 (solute carrier family 24 (sodium/potassium/calcium exchanger), member 2)
- Snap23 (synaptosomal-associated protein 23)
- Tap2 (transporter 2, ATP-binding cassette, sub-family B (MDR/TAP))
- Tead1 (TEA domain family member 1)
- Tfap4 (transcription factor AP4)
- Tgfbr3 (transforming growth factor, beta receptor III)
- Tiam1 (T cell lymphoma invasion and metastasis 1)
- Tspan4 (tetraspanin 4)
- Ush1c (USH1 protein network component harmonin)
- Vamp2 (vesicle-associated membrane protein 2)
- Vamp3 (vesicle-associated membrane protein 3)
- Zfp148 (zinc finger protein 148)

Genes annotated directly: involved in, IEA; ISO (17):
Axin1, Becn1, Det1, Fgb, Gemin2, Ikbkg, Jchain, Kmt2a, Mdm2, Mdm4, Mitf, Pex14, Slc25a46, Tapbp, Tead2, Trp53, Yap1

Genes annotated directly: involved in, ISS; IEA; ISO (14):
Pml, Sox9, Wdr19, Add2, Zw10, Ppid, Dlg4, Slc2a1, Nemf, Hsf1, Dnajb14, Pard6b, Snx9, Anks4b

Genes annotated directly: involved in, ISO; IEA (11):
- Prnp (prion protein)
- Stx4a (syntaxin 4A (placental))
- Pf4 (platelet factor 4)
- Cdk1 (cyclin dependent kinase 1)
- Vamp8 (vesicle-associated membrane protein 8)
- Lonp1 (lon peptidase 1, mitochondrial)
- Gldc (glycine decarboxylase)
- Atf1 (activating transcription factor 1)
- Nup210 (nucleoporin 210)
- Spp2 (secreted phosphoprotein 2)
- Ccnb1 (cyclin B1)

Genes annotated directly: involved in, ISS; ISO (4):
Apc, Dnajb12, Lamc1, Rbpms

Identifier: GO:0065003
Synonyms: cellular protein complex assembly
Parent terms: is a cellular component assembly; is a protein-containing complex organization
Child terms with annotated genes: septin ring assembly (1); MHC protein complex assembly (17); peptide antigen assembly with MHC protein complex (17); steroid hormone receptor complex assembly (1); SRP-dependent cotranslational protein targeting to membrane, signal sequence recognition (19); tubulin complex assembly (10); activation of transmembrane receptor protein tyrosine kinase activity (4); signal complex assembly (2); transforming growth factor beta receptor complex assembly (3); NADH dehydrogenase complex assembly (40); SCF complex assembly (2); COP9 signalosome assembly (5); synaptic vesicle priming (23); cytochrome complex assembly (46); protein-RNA complex assembly (1229); myosin filament assembly (5); mitochondrial respiratory chain complex assembly (105); integrin activation (11); respiratory chain complex II assembly (4); SNARE complex assembly (17); SAGA complex assembly (1); TCR signalosome assembly (1); proteasome assembly (15); pore complex assembly (20); COPII vesicle coat assembly (22); clathrin coat assembly (21); chaperone-mediated protein complex assembly (22); protein polymerization (113); protein complex oligomerization (322); kinetochore assembly (25); dense core granule priming (4); radial spoke assembly (3); protein-DNA complex assembly (145); protein-lipid complex assembly (30); proton-transporting two-sector ATPase complex assembly (18); mitochondrial outer membrane translocase complex assembly (3); axonemal dynein complex assembly (44); death-inducing signaling complex assembly (2); podosome assembly (9); protein-containing complex assembly involved in synapse maturation (1); DNA repair complex assembly (9); apoptosome assembly (2); ripoptosome assembly (3); canonical inflammasome complex assembly (35); AIM2 inflammasome complex assembly (2); non-canonical inflammasome complex assembly (6); integrator complex assembly (1); heterotrimeric G-protein complex assembly (1); pyroptosome complex assembly (2); beta-catenin destruction complex assembly (1); Wnt signalosome assembly (1); eukaryotic translation initiation factor 2 complex assembly (1); TORC1 complex assembly (2); RNA polymerase I assembly (1); RNA polymerase II core complex assembly (2); RNA polymerase III assembly (1)
